PMC4387713-supp Gad.255984.114 Table S3.xlsx-S3B-Up Dpy30 KD-Unnamed 1
Homo sapiens, Enrichr library Rummagene signatures

Study: PMC4387713
Set type: gene sets mined from supplementary tables of open-access papers
Resource: https://rummagene.com/

Labelled up (440):
ABHD8, ABR, ACAD11, ACSS2, ACTA2, ACYP1, ADCY6, ADGRG1, ADGRL2, AGBL5, AKAP7, AKNA, ALCAM, ALPK2, AMOT, AMPH, ANGPTL2, ANKRD1, ANO1, ANTXR1, ANTXR2, APCDD1, APLNR, APPBP2, APPL2,
ARHGAP23, ARID5B, ARL2BP, ARL4A, ARL6IP5, ASB3, ATP1A2, ATP2B4, ATP6V1G2, BBS2, BCHE, BGN, BIN1, BNIP3L, BRCC3, BRD9, BTBD17, BTBD3, CA11, CABLES2, CADM1, CALB2, CAP2, CAST, CBX4,
CCDC92, CCND1, CCND2, CD248, CD47, CD99L2, CDC42EP4, CDH10, CDH11, CDH6, CDK20, CDK5RAP2, CDK6, CDKN1A, CDKN1C, CDX1, CDX2, CITED2, CKLF, CLCN6, CLDN23, CLIP3, CMTM3, CNKSR3, CNTFR,
CNTNAP1, COL13A1, COL1A2, COL2A1, COL3A1, COL5A1, COL9A1, COMMD3, CPE, CPS1, CRABP2, CRIP2, CRTC3, CRYZL1, CSK, CST3, CTDSPL, CUEDC1, CXXC4, CXXC5, CYB5A, CYP1B1, DAB2, DACH1, DACT3,
DAG1, DAZ1, DAZ2, DAZ3, DAZ4, DAZL, DCTN3, DDHD2, DDIT4, DENND2A, DENND6B, DERA, DLEC1, DLK1, DLL1, DPYSL4, DUSP6, EFEMP1, EFHC1, EFNB1, EFNB2, EFNB3, EGFLAM, EGR2, EML1,
EPB41L5, ERCC1, EVL, F2R, FABP7, FAM107A, FAM120B, FARP1, FBXL2, FGF12, FHOD3, FILIP1, FLNC, FOXC1, FOXJ1, FOXRED2, FRZB, FST, FXYD6, FXYD6P3, FYN, FYTTD1, FZD2, FZD3, GALC,
GALNT16, GAS1, GAS7, GBX2, GGCT, GLIPR2, GNB4, GNG11, GNS, GPR162, GPR75-ASB3, GPRC5C, GPSM1, GSTM2, GYG1, GYPC, H1-10, H1-2, H2BC13, HAGH, HES3, HES5, HMGCS1, HNMT, HOXA2,
HPS3, HRC, ID2, ID3, IFI27, IFI27L1, IFI27L2, IFT74, IGDCC3, IGDCC4, IGFBP2, IGFBP5, IL13RA1, IL1RAPL1, IQCK, IRX2, IRX3, ISLR, ISLR2, ITGA5, JAKMIP2, KCNA5, KCNK12, KIFAP3, KIFC2,
KLC1, KLHDC8B, KLHL13, KLHL4, KLHL42, LEF1, LFNG, LHFPL6, LHPP, LIMCH1, LRRC41, LRRN3, LZTR1, MACROH2A1, MAGED1, MALT1, MAP1A, MAP1B, MAP2, MAP3K20, MAPK10, MBNL3, MEIS2, MFAP4, MGAT3,
MGMT, MMRN1, MN1, MSRB2, MSX1, MTCP1, MVB12B, MXD4, NAALAD2, NAP1L3, NAV1, NCALD, NCAM1, NCOA1, NCOA6, NDRG1, NDUFAF3, NECAB2, NEFM, NES, NIBAN2, NKAIN2, NKD1, NKX3-2, NLGN1,
NLGN4X, NLGN4Y, NME5, NOTCH3, NR2F1, NR2F2, NRCAM, NRGN, NRXN2, NTM, NYNRIN, OAF, OBI1, ODF2, OPN3, OSCP1, OTOF, PALLD, PAM, PAPLN, PAQR8, PBK, PCDH11X, PCDH11Y, PDE4D,
PDGFRB, PDLIM7, PEX11B, PFKFB4, PHC2, PIK3C2B, PKIA, PLA2G2A, PLAC1, PLCL2, PLEKHG3, PLPP7, PMP22, PNCK, PNMA2, POLR3GL, POU3F2, PPM1F, PRDX2, PRICKLE1, PRR3, PTK7, PTN, PTPN13, PWWP3B,
RAB3IP, RAB40A, RAB40AL, RAB40B, RAI1, RALGDS, RASSF2, RDM1, RFTN2, RGMA, RGS20, RHBDD2, RHBDL3, RHOC, RNF144A, RNFT2, ROR2, RPS23, RSPH4A, RSPO3, RTN1, SAMD3, SASH1, SCARB2, SCRG1,
SDK2, SDSL, SELENOP, SEMA5B, SERP2, SERPINE2, SETBP1, SH3KBP1, SIRPA, SLC16A2, SLC25A23, SLC29A4, SLC2A1, SLC31A1, SLC35F1, SLC41A3, SLC66A2, SLC9A9, SLIT2, SLITRK4, SLITRK5, SMAD3, SMARCA2, SMARCD3, SMYD3,
SNAI2, SNCAIP, SOBP, SOX11, SOX3, SOX9, SP5, SP8, SPA17, SPATA31A1, SPATA31A3, SPATA31A5, SPATA31A6, SPATA31A7, SPATA31C1, SPATA31C2, SPATA31E1, SPATA7, SPRY4, SSBP2, ST6GALNAC5, STMN2, STRA6, STRADA, SUGP2,
SULF1, SUN2, TAGLN3, TBXT, TCL1B, TCTN1, TENM4, TFF3, TFPI, TGFBR3, TLE4, TM7SF2, TMEFF2, TMEM106B, TMEM106C, TMEM132B, TMEM170B, TMEM35A, TNC, TNFRSF11B, TNFRSF19, TNS3, TOB1, TP53INP1, TPM2,
TRAPPC1, TRIL, TRIM44, TRIM8, TRIOBP, TSPAN18, TSPAN3, TTC3, TTYH1, TTYH3, TWSG1, TXNIP, TYMS, ULK1, UROS, UST, VASH1, VASN, VGLL3, VGLL4, VIM, VPS16, WDR33, WLS, WNK1,
WNT3A, WNT5B, WNT8A, ZC2HC1A, ZCCHC12, ZCCHC18, ZDHHC14, ZEB2, ZFP90, ZIC3, ZNF423, ZNF467, ZNF503, ZNF512, ZSCAN18
